# pathogen adherence variant

Organism: Caenorhabditis elegans
Source: WormBase phenotype annotations

Animals exhibit variations that result in variations in the ability of or extent to which pathogens adhere to the surface of animals, compared to control.

Genes whose perturbation gives this phenotype (7):
- bus-10 (uncharacterized protein): (allele) WBPaper00026735
- bus-12 (uncharacterized protein): (allele) WBPaper00026735
- bus-16: (allele) WBPaper00026735
- bus-18 (Lysophosphatidylinositol acyltransferase 10): (allele) WBPaper00026735
- bus-3: (allele) WBPaper00026735
- ptr-15 (SSD domain-containing protein): (allele) WBPaper00026735
- srf-5 (WAP domain-containing protein): (allele) WBPaper00026735

Further genes annotated to more specific terms (36):
bus-17, srf-10, bus-15, C31H5.1, unc-30, C14H10.3, srf-8, snf-9, nhr-49, bus-6, nsy-1, srf-2, bus-2, nhr-80, bus-4, T04G9.4, Y38C1AB.5, ykt-6, bus-5, srf-4, cpt-6, fubl-1, bah-2, srf-3, rml-1,
bah-1, gtnt-53, C26B9.3, bus-1, acs-3, tkt-1, sdc-2, kola-1, bus-8B, C13C4.6, bah-3

Identifier: WBPhenotype:0001415
Parent terms: is a organism pathogen response variant
Child terms with annotated genes: biofilm absent head (16); pathogen adherence decreased (12); pathogen adherence increased (19)
